Organism: Homo sapiens
Source: miEAA, GO Annotations indirect mature

microRNAs (1):
- hsa-miR-335-5p

microRNA set: dermatan sulfate catabolic process (GO:0030209)
